hsa04140 Regulation of autophagy
Homo sapiens, miEAA, miRWalk Pathways mature

microRNAs (41):
hsa-miR-29b-3p, hsa-miR-374b-5p, hsa-miR-124-3p, hsa-miR-125b-5p, hsa-miR-15b-5p, hsa-let-7b-5p, hsa-miR-155-5p, hsa-miR-320c, hsa-miR-330-3p, hsa-miR-503-5p, hsa-miR-375-3p, hsa-miR-10a-5p, hsa-miR-148b-3p, hsa-miR-15a-5p, hsa-miR-130b-3p, hsa-miR-192-5p, hsa-miR-409-3p, hsa-miR-92a-3p, hsa-miR-128-3p, hsa-miR-98-5p, hsa-miR-30a-5p, hsa-miR-1226-3p, hsa-miR-215-5p, hsa-miR-100-5p, hsa-miR-335-5p,
hsa-miR-186-5p, hsa-miR-423-5p, hsa-miR-19b-3p, hsa-miR-30e-5p, hsa-miR-30b-5p, hsa-miR-652-3p, hsa-miR-26b-5p, hsa-miR-122-5p, hsa-miR-149-5p, hsa-let-7a-5p, hsa-miR-744-5p, hsa-miR-103a-3p, hsa-miR-877-3p, hsa-miR-16-5p, hsa-miR-320a-3p, hsa-miR-182-5p
